dorsal/ventral axon guidance
Caenorhabditis elegans, Gene Ontology annotations

The process in which the migration of an axon growth cone is directed to a specific target site along the dorsal-ventral body axis in response to a combination of attractive and repulsive cues. The dorsal/ventral axis is defined by a line that runs orthogonal to both the anterior/posterior and left/right axes. The dorsal end is defined by the upper or back side of an organism. The ventral end is defined by the lower or front side of an organism.

Identifier: GO:0033563
Synonyms: dorsal-ventral axon guidance; dorsal/ventral axon pathfinding; dorsoventral axon guidance
Parent terms: is a axon guidance
Aspect: biological process
Evidence codes: IEA electronic annotation; IGI genetic interaction; IMP mutant phenotype

Genes annotated directly (21):
- ced-10 (Ras-related protein ced-10): involved in, IGI with mig-2 PMID:16204220; IGI with mig-15 PMID:16204220; IGI with rac-2 PMID:16204220; IEA
- clec-38 (C-type lectin domain-containing protein 38): involved in, IGI with unc-6, unc-5 PMID:18434533
- madd-2 (E3 ubiquitin-protein ligase TRIM9): involved in, IMP PMID:20627077; IMP PMID:20627078
- madd-4 (Protein madd-4): involved in, IGI with slt-1 PMID:22014523; IGI with unc-6 PMID:22014523
- mau-2 (Maternal uncoordinated protein 2): involved in, IMP PMID:15539489
- mig-15 (Serine/threonine-protein kinase mig-15): involved in, IGI with ced-10 PMID:16204220; IGI with mig-2 PMID:16204220; IGI with rac-2 PMID:16204220; IMP PMID:16204220
- mig-2 (Ras-related C3 botulinum toxin substrate 1;Signal recognition particle protein): involved in, IGI with ced-10 PMID:16204220
- rac-2 (Ras-related protein rac-2): involved in, IGI with ced-10 PMID:16204220; IEA
- rig-6 (Contactin rig-6): involved in, IMP PMID:23123963
- rin-1 (Protein kinase domain-containing protein;Protein sprint;Rab-GAP TBC domain-containing protein;SH2 domain-containing protein;TLDc domain-containing protein;VPS9 domain-containing protein): involved in, IMP PMID:23900541
- rpm-1 (E3 ubiquitin-protein ligase rpm-1): involved in, IGI with unc-6 PMID:18434533
- sax-3 (Protein sax-3): involved in, IMP PMID:11604136
- seu-1 (Protein seu-1): involved in, IGI with unc-5 PMID:9473333
- slt-1 (Slit homolog 1 protein): involved in, IMP PMID:11604136; IGI with mig-10 PMID:16563765; IGI with unc-6 PMID:16563765; IMP PMID:16563765; 2 more
- spon-1 (Spondin-1): involved in, IGI with unc-71 PMID:18614580; IMP PMID:18614580
- unc-129 (BMP-like protein unc-129): involved in, IGI with unc-5 PMID:9473333; IMP PMID:9473333; IMP PMID:9685266
- unc-30 (Homeobox domain-containing protein;Homeobox protein unc-30): involved in, IMP PMID:11517269
- unc-40 (Netrin receptor unc-40): involved in, IMP PMID:20627077; IGI with unc-5 PMID:9473333; IMP PMID:9473333
- unc-44 (AO66 ankyrin;Ankyrin-2;Trans-sialidase;UNC-44;ZU5 domain-containing protein): involved in, IGI with unc-5 PMID:9473333
- unc-5 (Netrin receptor unc-5): involved in, IGI with clec-38, unc-6 PMID:18434533; IMP PMID:18434533; IMP PMID:9473333
- unc-6 (Netrin unc-6): involved in, IGI with clec-38, unc-5 PMID:18434533; IGI with rpm-1 PMID:18434533; IMP PMID:18434533; IMP PMID:2310575; 2 more
